Organism: Danio rerio
Source: Alliance of Genome Resources disease annotations
Evidence codes: IEA electronic annotation

Associated genes (1):
- ptcd3 (pentatricopeptide repeat domain 3): implicated via orthology, IEA based on PTCD3 (Hsa)

Disease: combined oxidative phosphorylation deficiency 51
A combined oxidative phosphorylation deficiency that has material basis in homozygous or compound heterozygous mutation in the PTCD3 gene on chromosome 2p11.2.
Identifier: DOID:0112137
Synonyms: COXPD51; PTCD3-RELATED CONDITION
Parent terms: is a autosomal recessive disease; is a combined oxidative phosphorylation deficiency
